# negative regulation of DNA-templated DNA replication

Organism: Gallus gallus
Source: Gene Ontology annotations
Aspect: biological process
Evidence codes: IEA electronic annotation

Any process that stops, prevents, or reduces the frequency, rate or extent of DNA-dependent DNA replication.

Genes annotated directly (2):
- CDT1 (chromatin licensing and DNA replication factor 1): involved in, IEA
- GMNN (geminin DNA replication inhibitor): involved in, IEA

Further genes annotated to more specific terms (5):
FBXO5, LIG3, MSH6, TIMELESS, TIPIN

Identifier: GO:2000104
Synonyms: negative regulation of DNA-dependent DNA replication
Parent terms: is a negative regulation of DNA replication; is a regulation of DNA-templated DNA replication
Regulates: negatively regulates DNA-templated DNA replication
Child terms with annotated genes: negative regulation of DNA-templated DNA replication initiation (1); negative regulation of DNA endoreduplication (2); replication fork arrest (2); negative regulation of mitochondrial DNA replication (1); negative regulation of nuclear cell cycle DNA replication (1)
